# Abnormal Mammary Gland Growth During Pregnancy MP:0006269

Organism: Mus musculus
Source: Enrichr library MGI Mammalian Phenotype Level 4 2024
Set type: genes associated with a phenotype
Resource: http://www.informatics.jax.org/

Genes (29):
- Socs5 (suppressor of cytokine signaling 5)
- Stat6 (signal transducer and activator of transcription 6)
- ZNF613
- Ccnd1 (cyclin D1)
- Gja1 (gap junction protein, alpha 1)
- Csf1r (colony stimulating factor 1 receptor)
- Mir31 (microRNA 31)
- Il4 (interleukin 4)
- Tnfrsf11a (tumor necrosis factor receptor superfamily, member 11a, NFKB activator)
- Tnfsf11 (tumor necrosis factor (ligand) superfamily, member 11)
- Lif (leukemia inhibitory factor)
- Areg (amphiregulin)
- Nrg1 (neuregulin 1)
- Neurl1a (neuralized E3 ubiquitin protein ligase 1A)
- Stat5a (signal transducer and activator of transcription 5A)
- Esr2 (estrogen receptor 2 (beta))
- Csf1 (colony stimulating factor 1 (macrophage))
- Mybl1 (Myb proto-oncogene like 1)
- Pin1 (peptidyl-prolyl cis/trans isomerase, NIMA-interacting 1)
- Rln1 (relaxin 1)
- B4galt1 (UDP-Gal:betaGlcNAc beta 1,4- galactosyltransferase, polypeptide 1)
- Pgr (progesterone receptor)
- Il13 (interleukin 13)
- Cav1 (caveolin 1, caveolae protein)
- Gsn (gelsolin)
- Chuk (conserved helix-loop-helix ubiquitous kinase)
- Id2 (inhibitor of DNA binding 2)
- Ube3a (ubiquitin protein ligase E3A)
- Sirt1 (sirtuin 1)
